Organism: Mus musculus (genes given as human orthologs)
Source: Harmonizome dataset MPO Gene-Phenotype Associations
Set type: phenotype
Association: gene-phenotype associations from phenotyping studies of knockout mice
Measurement: association by various assays depending on phenotype

Genes (36):
- ARID5B (AT-rich interaction domain 5B)
- BMP7 (bone morphogenetic protein 7)
- CHUK (component of inhibitor of nuclear factor kappa B kinase complex)
- CSRNP1 (cysteine and serine rich nuclear protein 1)
- DLK1 (delta like non-canonical Notch ligand 1)
- DPPA4 (developmental pluripotency associated 4)
- EFNB1 (ephrin B1)
- EN1 (engrailed homeobox 1)
- FSTL1 (follistatin like 1)
- GDF11 (growth differentiation factor 11)
- GPC3 (glypican 3)
- HOXA10 (homeobox A10)
- HOXA4 (homeobox A4)
- HOXA5 (homeobox A5)
- HOXA6 (homeobox A6)
- HOXB8 (homeobox B8)
- HOXC9 (homeobox C9)
- HOXD3 (homeobox D3)
- HOXD8 (homeobox D8)
- MAP3K4 (mitogen-activated protein kinase kinase kinase 4)
- MLLT3 (MLLT3 super elongation complex subunit)
- PHC2 (polyhomeotic homolog 2)
- PSIP1 (PC4 and SRSF1 interacting protein 1)
- PTCH1 (patched 1)
- RPL38 (ribosomal protein L38)
- RPS7 (ribosomal protein S7)
- SCHIP1 (schwannomin interacting protein 1)
- SEMA3A (semaphorin 3A)
- SGPL1 (sphingosine-1-phosphate lyase 1)
- SMARCAD1 (SNF2 related chromatin remodeling ATPase with DExD box 1)
- SOX11 (SRY-box transcription factor 11)
- SSBP3 (single stranded DNA binding protein 3)
- TIPARP (TCDD inducible poly(ADP-ribose) polymerase)
- TRAF4 (TNF receptor associated factor 4)
- UNCX (UNC homeobox)
- ZFAND5 (zinc finger AN1-type containing 5)

Gene set: asymmetric rib attachment
loss of bilateral symmetry in rib attachments to the vertebral column or to the sternum (Mammalian Phenotype Ontology, MP_0000155)
Link: http://www.informatics.jax.org/searches/Phat.cgi?id=MP:0000155
